microRNA set: Kras
Species: Rattus norvegicus
Database: miEAA, miRTarBase mature

microRNAs (1):
- rno-let-7a-5p
